ZNF646 (zinc finger protein 646)
Homo sapiens, ChEA3 tissue library, urinary

Content: genes co-expressed with the factor in samples of this tissue

Co-expressed genes (300):
SBF1, ZNF282, ZC3H4, ZNF142, SCAF1, ZNF574, AJM1, PRRC2A, DHX34, RP11-424C20.2, ZNF687, URB2, TCAF1P1, MAP3K10, PRR12, FOXO3B, GBX2, ZNF598, PKD1P6, KMT2B, MNX1, TIGD5, GCN1, ZNF703, NTN3,
FEM1AP2, DHX37, RPL4P5, AC003006.7, INSM1, TUBBP1, FBXL19, HSPA8P8, NACC1, SMIM45, NKX2-4, MBD3, SOCS7, CAPN15, AC002069.5, APC2, NBPF17P, TBL3, EIF4A1P7, ZNF526, NPM1P14, FKBP4P6, SLC25A1P3, ZXDA, PKNOX2,
MAPK8IP2, EEF1A1P2, RP11-261C10.7, SETD1B, ZNF787, POLRMTP1, FSCN1P1, LMTK2, FASTK, ZBED4, ISL2, HCFC1, KIF26A, PROB1, PBX2P1, AC009299.5, LRFN1, GAPDHP2, HMGB2P1, ARHGDIA, AC037459.4, XRCC3, AC129492.1, ADIPOR1P2, HASPIN,
LRP3, FBXL14, NXT1P1, AC093698.1, ACTBP8, POLD1, FOXB1, ESRRAP1, RNPS1P1, MAP1S, DUS3L, GBP1P1, PHB1P11, MED26, HMX1, RP11-528A10.1, RGS9BP, FAM90A14, PPP1R26P1, GJD2, RBM20, DVL1, RP11-710M11.1, RP11-125H8.1, BICC1,
FCGR2A, TUBB8P4, ATP1A3, AC006538.4, PRR7, CTD-2571E19.3, SRGAP2D, TMEM201, SKI, GJC2, CTD-2375G15.1, NF1P5, TWNK, RP5-1107A17.2, TBPL2, CELSR3, LMTK1, CHCHD2P6, MEGF8, GNG13, MYBBP1A, ZNF536, RP11-627K11.1, RP11-2C24.5, EPHA8,
DENND4B, RPS2P6, FOXD1, CTU1, ADNP2, TNRC18P3, CIC, CHERP, RAVER1, CEP57L1P1, DNAJB5P1, RPL7AP73, RP11-395C17.1, JPH1, RP11-90H3.1, E2F1, EEF1GP5, CTB-33G10.1, RPL7P54, PRR18, P2RY11, EEF1A1P8, RP11-41L14.1, RPL27AP5, KIF4B,
WIZ, PANK4, PRELID3BP6, NOC2L, RP11-227D13.2, CDC42SE1, POLG, RP1-309K20.6, RP3-347M6.2, RPL9P18, GAPDHP1, REXO1, FAM90A5, EDC4, RPSAP46, YY1, KSR1P1, PPRC1, DIDO1, H2AC3P, PAK4, ZNF324, KDM5C, PEX6, RP11-578F21.10,
NLE1, HMGB1P48, INTS1, TAS1R3, DDX54, FOXK1, RPS26P28, RP11-561B11.1, KRT18P17, KLHL11, PARP1P1, CASKIN1, TCF3, SH2B2, CBX6, METTL8P1, CTD-2033A16.2, AARS2, GMEB2, CNNM1, TNRC18, ZNF865, CTDP1, INTS5, GSC2,
KRT19P1, TLX3, VARS1, SCAND3, PHB1P3, CCDC166, RPSAP4, DOT1L, LRFN3, GEMIN4, GGN, CEP170B, ZNF668, AC003002.4, RP11-12D5.5, POLRMT, DNAAF5, SEC16A, TLX1, FZD9, MKNK2P1, AP000354.2, HNRNPFP1, SCRIB, HERC2P10,
RP3-469D22.1, AXIN1, SETD1A, CPLANE2, AC012354.8, BCORL1, RBM15B, ATP13A2, RP11-438J1.1, NOXO1, ELK2AP, FRAT1, CAD, DHX30, PAICSP6, RP11-289I10.2, AGAP3, TEX22, HSP90AA2P, GUCA1B, ESPL1, RP11-254A17.1, ETF1P1, FBRS, RP3-337H4.6,
NTF6A, DPF1, RPS2P52, GRIN3B, SLC2A3P1, XRCC6P2, NPTX1, RP11-476M19.1, RPSAP2, RP11-889L3.1, RP11-261C10.8, ATF4P4, RP11-1378G18.1, ZNF807P, GTPBP3, RP11-274J2.1, LLGL1, WDR88, AC002310.11, MKRN4P, BSN, FASN, NHP2P2, NELFB, RPS2P45,
AC011530.4, IRF2BP1, DAXX, TRAF3, TUBBP10, AC002310.13, RP11-296P7.4, LRRC26, KMT2D, RPS2P48, FAM90A3, RSPH6A, NDOR1, BRPF1, SUPT5H, SUV39H1, RPL3P8, SENP3-EIF4A1, ERICH3, INCENP, LMNB2, RP11-439L8.2, CENPB, AFG2B, HMGXB3
